Organism: Homo sapiens
Source: Enrichr library Rummagene signatures
Set type: gene sets mined from supplementary tables of open-access papers
Resource: https://rummagene.com/

Labelled up (18):
ADCY9, AKR1B1, ARID1B, ATP6V0A1, ATP6V1H, AXL, BMP6, EMP2, GNAO1, INHBA, INHBB, LRRC32, NCOR1, NR2F2, NTRK2, PDGFC, SETX, TRPM4

Gene set: PMC9538974-JCB 202111137 TableS3.xlsx-AD16 EX527 Up Genes GO BP-Unnamed 43
Study: PMC9538974
